Disease: Distal Arthrogryposis, with Impaired Proprioception and Touch
Species: Homo sapiens
Database: Rat Genome Database disease ontology annotations
Description: An autosomal recessive neurologic disorder characterized by loss of certain mechanosensation modalities resulting in ataxia, difficulty walking, dysmetria, and progressive skeletal contractures. (OMIM)
Identifier: DOID:9005963
Synonyms: DAIPT
Parent terms: is a distal arthrogryposis; is a Somatosensory Disorders
Evidence codes: IAGP association of genotype and phenotype

Genes annotated directly (1):
- PIEZO2 (piezo type mechanosensitive ion channel component 2): IAGP from ClinVar; IAGP from OMIM; IAGP from ClinVar PMID:1510371; 5 more
